Organism: Gallus gallus
Source: Gene Ontology annotations
Aspect: molecular function
Further genes annotated only to more specific terms: 358
Evidence codes: IEA electronic annotation

Genes annotated directly: enables, IEA (5):
UBE2L3, RNF139, ATG10, RNF14, ATG3

GO term: ubiquitin-like protein transferase activity
Catalysis of the transfer of a ubiquitin-like from one protein to another via the reaction X-ULP + Y = Y-ULP + X, where both X-ULP and Y-ULP are covalent linkages. ULP represents a ubiquitin-like protein.
Identifier: GO:0019787
Synonyms: small conjugating protein transferase activity
Parent terms: is a aminoacyltransferase activity; is a catalytic activity, acting on a protein
Child terms with annotated genes: ubiquitin-protein transferase activity (340); Atg12 transferase activity (2); NEDD8 transferase activity (8); SUMO transferase activity (18); ISG15 transferase activity (2); ubiquitin-like protein conjugating enzyme activity (32); ubiquitin-like protein ligase activity (304); UFM1 transferase activity (2)
